# positive regulation of cell projection organization

Organism: Bos taurus
Source: Gene Ontology annotations
Aspect: biological process
Evidence codes: IEA electronic annotation

Any process that activates or increases the frequency, rate or extent of the process involved in the formation, arrangement of constituent parts, or disassembly of cell projections.

Genes annotated directly (2):
- PLXNB2 (plexin B2): involved in, IEA
- PROM2 (prominin 2): involved in, IEA

Further genes annotated to more specific terms (145):
ABL2, ACTR2, ACTR3, ALK, ALKAL2, ANKRD27, APOE, ARF6, ARHGAP35, ARPC2, ATOH7, AVIL, BMP5, BMP7, BMPR2, CAMK1, CAMK2B, CAPRIN1, CAPRIN2, CBFA2T2, CCDC88A, CCP110, CDC42, CDC42EP1, CDC42EP2,
CDC42EP4, CDC42EP5, CDH2, CDKL3, CEP120, CEP135, CNTF, COBL, CORO1B, CROCC, CSF2, CUL3, CUL7, CUX2, CYFIP1, DAB2IP, DEF8, DHX36, DOCK11, DSCAM, EFNA5, ENTR1, EP300, EPHA3, EPS8L2,
EPS8L3, F2RL1, FBXW8, FKBP1B, FNBP1L, FUT9, FUZ, GPM6A, GRN, GSK3B, HRAS, IFT20, IFT88, IL5, ISLR, ISLR2, JUP, KCTD10, KCTD17, LRRC7, LYN, MAP3K13, MAP6, MARK2, MEGF8,
MIEN1, MSTN, MYO3A, MYO3B, NCKAP1, NCKIPSD, NDEL1, NDNF, NEFL, NRP1, NTRK1, NTRK2, OBSL1, PACSIN1, PAFAH1B1, PALM, PIK3CA, PLA2G3, PLCE1, PLEK2, PLEKHM1, PLXNB1, PLXNB3, PLXND1, POU4F2,
PPP1R35, PRKCI, PRKD1, PTK2B, PTK6, PTN, RAB21, RABL3, RAC2, RAP1A, RAP2A, RAPGEF1, RAPGEF2, RAPGEF6, RELN, RETREG3, RIPOR2, RREB1, SAXO1, SCARF1, SEMA4D, SEMA7A, SEPTIN7, SEPTIN9, SETX,
SHOX2, SLITRK1, SNX3, SRC, SS18L1, STK26, STYXL1, TAPT1, TMEM216, TNIK, TSLIG3A, TUBB2B, TWF2, VIM, WASF2, WNT1, WNT5A, WRAP73, ZFYVE27, ZMYND10

Identifier: GO:0031346
Synonyms: positive regulation of cell projection organisation; up regulation of cell projection organization; up-regulation of cell projection organization; upregulation of cell projection organization
Parent terms: is a regulation of cell projection organization; is a positive regulation of cellular component organization
Regulates: positively regulates cell projection organization
Child terms with annotated genes: positive regulation of neuron projection development (54); positive regulation of axonogenesis (22); positive regulation of dendrite morphogenesis (14); positive regulation of plasma membrane bounded cell projection assembly (66); positive regulation of neuron projection arborization (2); positive regulation of lamellipodium organization (16)
